Set: Human papillomavirus type 163 E7 (gene: E7)
Species: Homo sapiens
Database: Enrichr library Virus-Host PPI P-HIPSTer 2020
Set type: human proteins that interact, or are predicted to interact, with a virus or viral protein
Resource: http://phipster.org/

Genes (59):
ANKRD17, APP, ARHGEF4, B2M, BICC1, BOLL, BRCA1, CD8A, CELF4, CELSR3, CSNK2A1, DPPA5, EEF1D, EGFR, EGR1, ELAVL1, ESR1, EZR, FN1, FXR2, GLIS3, GRB2, HDLBP, HNRNPK, IGF2BP1,
IGF2BP3, ITGA4, KAZALD1, KHSRP, MSN, OOEP, PCBP1, PCBP2, PCBP4, PFAS, POLR2J, RAD23B, RCAN2, RNPC3, RPS20, SQSTM1, SRC, SREK1, SRSF12, SUMO1, SUMO2, TARS1, TP53, TRIM28, TTN,
TUBB, TXN, UBC, UBD, UNG, VARS1, VCAM1, ZNF726P1, ZNF837
